Relations of Homo sapiens DMAC2 in MSigDB transcription factor motif sets, through Pathway Commons

DMAC2 has its expression controlled by VDR.